Set: GOMF_NEUROPEPTIDE_RECEPTOR_ACTIVITY
Species: Mus musculus
Database: MSigDB 2026.2.Mm, GO molecular function
Description: neuropeptide receptor activity
Exact source: GO:0008188

Members (53):
- Kiss1r (KISS1 receptor)
- Mc2r (melanocortin 2 receptor)
- Gpr139 (G protein-coupled receptor 139)
- Npbwr1 (neuropeptides B/W receptor 1)
- Oprm1 (opioid receptor, mu 1)
- Mrgpra4 (MAS-related GPR, member A4)
- Nmur1 (neuromedin U receptor 1)
- Galr3 (galanin receptor 3)
- Sstr4 (somatostatin receptor 4)
- Sstr3 (somatostatin receptor 3)
- Brs3 (bombesin-like receptor 3)
- Galr1 (galanin receptor 1)
- Grpr (gastrin releasing peptide receptor)
- Tacr2 (tachykinin receptor 2)
- Qrfprl (pyroglutamylated RFamide peptide receptor like)
- Galr2 (galanin receptor 2)
- Npy1r (neuropeptide Y receptor Y1)
- Cysltr2 (cysteinyl leukotriene receptor 2)
- Tacr3 (tachykinin receptor 3)
- Cckbr (cholecystokinin B receptor)
- Sstr1 (somatostatin receptor 1)
- Nmbr (neuromedin B receptor)
- Sstr5 (somatostatin receptor 5)
- Rxfp3 (relaxin family peptide receptor 3)
- Sstr2 (somatostatin receptor 2)
- Prokr2 (prokineticin receptor 2)
- Mrgpra1 (MAS-related GPR, member A1)
- Mc1r (melanocortin 1 receptor)
- Prlhr (prolactin releasing hormone receptor)
- Qrfpr (pyroglutamylated RFamide peptide receptor)
- Mc5r (melanocortin 5 receptor)
- Npy2r (neuropeptide Y receptor Y2)
- Gpr37 (G protein-coupled receptor 37)
- Npy6r (neuropeptide Y receptor Y6)
- Mc3r (melanocortin 3 receptor)
- Gal (galanin and GMAP prepropeptide)
- Nmur2 (neuromedin U receptor 2)
- Cysltr1 (cysteinyl leukotriene receptor 1)
- Npffr1 (neuropeptide FF receptor 1)
- Gpr143 (G protein-coupled receptor 143)
- Ntsr2 (neurotensin receptor 2)
- Ntsr1 (neurotensin receptor 1)
- Rxfp4 (relaxin family peptide receptor 4)
- Gpr171 (G protein-coupled receptor 171)
- Npy4r (neuropeptide Y receptor Y4)
- Gpr83 (G protein-coupled receptor 83)
- Npy5r (neuropeptide Y receptor Y5)
- Tacr1 (tachykinin receptor 1)
- Mc4r (melanocortin 4 receptor)
- Npsr1 (neuropeptide S receptor 1)
- Prokr1 (prokineticin receptor 1)
- Npffr2 (neuropeptide FF receptor 2)
- Pgr15l (G protein-coupled receptor 15-like)
